Organism: Sus scrofa
Source: Gene Ontology annotations
Aspect: biological process
Evidence codes: IBA biological aspect of ancestor; IEA electronic annotation

Genes annotated directly (1):
- DNAAF4 (dynein axonemal assembly factor 4): involved in, IBA; IEA

Genes annotated directly: involved in, IEA (8):
- CFAP53 (cilia and flagella associated protein 53)
- CNOT3 (CCR4-NOT transcription complex subunit 3)
- DAW1 (dynein assembly factor with WD repeats 1)
- DNAI1 (dynein axonemal intermediate chain 1)
- FOXJ1 (forkhead box J1)
- NPHP3 (nephrocystin 3)
- PIERCE2 (piercer of microtubule wall 2)
- PKD2 (polycystin 2, transient receptor potential cation channel)

Genes annotated directly: involved in, IBA (4):
CFC1 DNAAF1 I3LUB6 NEK8

Further genes annotated to more specific terms (25):
- DLL1 (delta like canonical Notch ligand 1)
- FOXH1 (forkhead box H1)
- SMO (smoothened, frizzled class receptor)
- ASB2 (ankyrin repeat and SOCS box containing 2)
- IHH (Indian hedgehog signaling molecule)
- CFAP52 (cilia and flagella associated protein 52)
- TBX20 (T-box transcription factor 20)
- NODAL (nodal growth differentiation factor)
- NOTCH1 (notch receptor 1)
- ODAD4 (outer dynein arm docking complex subunit 4)
- CER1 (cerberus 1, DAN family BMP antagonist)
- ENKUR (enkurin, TRPC channel interacting protein)
- MESP1 (mesoderm posterior bHLH transcription factor 1)
- APLNR (apelin receptor)
- DVL2 (dishevelled segment polarity protein 2)
- CCDC40 (coiled-coil domain 40 molecular ruler complex subunit)
- SMAD2 (SMAD family member 2)
- SHH (sonic hedgehog signaling molecule)
- VANGL2 (VANGL planar cell polarity protein 2)
- DNAAF11 (dynein axonemal assembly factor 11)
- DVL1 (dishevelled segment polarity protein 1)
- GATA4 (GATA binding protein 4)
- ENG (endoglin)
- MEF2C (myocyte enhancer factor 2C)
- RFX3 (regulatory factor X3)

GO term: determination of left/right symmetry
The establishment of an organism's body plan or part of an organism with respect to the left and right halves. The pattern can either be symmetric, such that the halves are mirror images, or asymmetric where the pattern deviates from this symmetry.
Identifier: GO:0007368
Synonyms: determination of left/right asymmetry
Parent terms: is a determination of bilateral symmetry; part of left/right pattern formation
Child terms with annotated genes: determination of left/right asymmetry in lateral mesoderm (4); determination of pancreatic left/right asymmetry (3); epithelial cilium movement involved in determination of left/right asymmetry (4); determination of heart left/right asymmetry (19); establishment of left/right asymmetry (2); determination of digestive tract left/right asymmetry (3); determination of liver left/right asymmetry (3)
